Organism: Homo sapiens
Source: GTRD 20.06 (part 1 of 9)
Method: at least one ChIP-seq meta-cluster of the factor in the promoter, -1000 to +100 bp from the transcription start site

Bound genes (24157):
A1BG, A1BG-AS1, A2M-AS1, A2ML1, AAAS, AACS, AADACP1, AADAT, AAGAB, AAK1, AAMDC, AAMP, AANAT, AAR2, AARD, AARS1, AARS2, AARSD1, AASDH, AASDHPPT, AATBC, AATF, ABALON, ABAT, ABCA1,
ABCA11P, ABCA13, ABCA17P, ABCA2, ABCA3, ABCA4, ABCA5, ABCA6, ABCA7, ABCB10, ABCB4, ABCB6, ABCB7, ABCB8, ABCB9, ABCC1, ABCC10, ABCC11, ABCC12, ABCC13, ABCC2, ABCC3, ABCC4, ABCC5, ABCC8,
ABCC9, ABCD1, ABCD1P2, ABCD2, ABCD3, ABCD4, ABCE1, ABCF1, ABCF2, ABCF3, ABCG1, ABCG2, ABCG4, ABCG5, ABCG8, ABHD1, ABHD10, ABHD11, ABHD12, ABHD13, ABHD14A, ABHD14A-ACY1, ABHD14B, ABHD15, ABHD16A,
ABHD16B, ABHD17A, ABHD17B, ABHD17C, ABHD18, ABHD2, ABHD3, ABHD4, ABHD5, ABHD6, ABHD8, ABI1, ABI2, ABI3, ABITRAM, ABL1, ABL2, ABLIM1, ABLIM2, ABLIM3, ABO, ABR, ABRA, ABRAXAS1, ABRAXAS2,
ABT1, ABTB1, ABTB2, ABTB3, AC000035.1, AC000068.2, AC000403.1, AC001226.1, AC002094.4, AC002128.1, AC002128.2, AC002310.2, AC002310.4, AC002347.2, AC002368.1, AC002401.1, AC002456.1, AC002465.1, AC002470.1, AC002480.2, AC002480.4, AC003070.1, AC003101.2, AC003102.1, AC003965.2,
AC003986.3, AC003991.1, AC004023.1, AC004156.1, AC004160.1, AC004233.1, AC004233.2, AC004233.3, AC004241.4, AC004263.1, AC004461.2, AC004466.2, AC004471.1, AC004522.3, AC004528.1, AC004528.2, AC004584.1, AC004597.1, AC004637.1, AC004672.2, AC004771.2, AC004771.3, AC004771.4, AC004801.3, AC004803.1,
AC004825.2, AC004832.4, AC004839.2, AC004854.2, AC004870.4, AC004882.2, AC004888.1, AC004895.1, AC004908.2, AC005013.1, AC005046.1, AC005086.2, AC005096.1, AC005154.4, AC005197.1, AC005224.1, AC005225.2, AC005229.4, AC005256.1, AC005280.1, AC005288.1, AC005324.5, AC005332.1, AC005332.4, AC005342.1,
AC005342.2, AC005381.1, AC005387.2, AC005391.1, AC005392.3, AC005394.1, AC005482.1, AC005486.1, AC005520.5, AC005523.1, AC005537.1, AC005540.1, AC005549.1, AC005586.2, AC005597.1, AC005606.2, AC005614.1, AC005618.1, AC005625.1, AC005696.1, AC005696.2, AC005726.1, AC005726.5, AC005740.4, AC005746.2,
AC005759.1, AC005776.2, AC005779.2, AC005785.1, AC005786.2, AC005789.1, AC005828.3, AC005828.4, AC005828.5, AC005837.4, AC005840.2, AC005899.5, AC005899.6, AC005920.1, AC005920.3, AC005972.1, AC005972.3, AC006026.3, AC006042.4, AC006058.3, AC006065.3, AC006065.4, AC006076.1, AC006111.2, AC006111.3,
AC006115.1, AC006116.9, AC006148.1, AC006157.1, AC006213.2, AC006237.1, AC006238.1, AC006296.2, AC006299.1, AC006357.1, AC006435.1, AC006449.2, AC006449.6, AC006450.2, AC006483.2, AC006487.2, AC006504.7, AC006511.4, AC006547.2, AC006974.1, AC007029.1, AC007036.1, AC007036.3, AC007193.1, AC007216.2,
AC007250.1, AC007298.1, AC007375.3, AC007384.1, AC007405.2, AC007405.3, AC007423.1, AC007493.2, AC007563.2, AC007601.2, AC007637.1, AC007656.2, AC007663.3, AC007663.4, AC007679.1, AC007686.3, AC007780.1, AC007787.1, AC007834.1, AC007848.2, AC007879.2, AC007881.3, AC007922.1, AC007923.1, AC007950.2,
AC007991.2, AC007993.2, AC007998.4, AC008033.3, AC008035.1, AC008050.1, AC008056.1, AC008060.2, AC008060.4, AC008115.1, AC008115.4, AC008147.1, AC008395.1, AC008403.3, AC008406.3, AC008438.2, AC008440.3, AC008443.4, AC008494.2, AC008494.3, AC008543.4, AC008543.5, AC008567.2, AC008569.2, AC008572.1,
AC008592.4, AC008608.2, AC008622.2, AC008635.1, AC008641.1, AC008655.2, AC008667.1, AC008667.3, AC008667.4, AC008686.1, AC008734.2, AC008735.1, AC008735.2, AC008735.4, AC008736.2, AC008737.3, AC008738.1, AC008738.2, AC008738.5, AC008750.5, AC008760.2, AC008761.2, AC008763.1, AC008764.5, AC008764.6,
AC008764.7, AC008825.1, AC008875.1, AC008897.2, AC008897.3, AC008906.2, AC008993.3, AC009041.1, AC009061.1, AC009065.1, AC009065.7, AC009086.2, AC009088.1, AC009088.3, AC009093.2, AC009093.4, AC009097.2, AC009097.4, AC009118.2, AC009126.1, AC009127.1, AC009133.2, AC009133.4, AC009163.7, AC009262.1,
AC009269.5, AC009309.1, AC009336.2, AC009403.2, AC009407.1, AC009411.1, AC009478.1, AC009486.1, AC009487.1, AC009487.3, AC009495.3, AC009505.1, AC009542.1, AC009558.1, AC009560.1, AC009570.1, AC009656.1, AC009686.2, AC009716.1, AC009720.1, AC009812.1, AC009955.3, AC009961.1, AC009970.1, AC009975.2,
AC009996.1, AC010198.1, AC010205.1, AC010223.1, AC010271.2, AC010273.3, AC010307.3, AC010319.3, AC010320.1, AC010325.2, AC010327.5, AC010333.3, AC010336.1, AC010336.2, AC010336.3, AC010487.3, AC010504.1, AC010542.5, AC010618.2, AC010632.1, AC010654.1, AC010719.1, AC010729.2, AC010735.2, AC010737.1,
AC010761.2, AC010761.3, AC010761.5, AC010761.6, AC010834.3, AC010883.1, AC010913.1, AC010973.2, AC010980.1, AC010997.2, AC010997.3, AC010997.5, AC011333.1, AC011373.1, AC011445.1, AC011445.2, AC011455.1, AC011466.1, AC011466.3, AC011468.5, AC011472.4, AC011479.3, AC011481.1, AC011484.1, AC011491.3,
AC011495.3, AC011497.1, AC011498.1, AC011498.2, AC011500.3, AC011815.1, AC011815.2, AC011840.3, AC011899.3, AC011939.2, AC011939.3, AC011978.2, AC012038.1, AC012038.2, AC012055.2, AC012150.1, AC012184.1, AC012306.2, AC012313.5, AC012313.7, AC012313.9, AC012358.3, AC012363.1, AC012368.1, AC012451.1,
AC012456.2, AC012485.1, AC012531.1, AC012560.1, AC012615.1, AC012615.2, AC012615.4, AC012615.5, AC012676.3, AC013286.1, AC013356.3, AC013391.2, AC013394.1, AC013403.2, AC013472.2, AC013480.1, AC013546.1, AC013565.3, AC013644.1, AC013726.1, AC013731.1, AC015631.1, AC015660.3, AC015712.1, AC015712.7,
AC015726.1, AC015726.2, AC015795.1, AC015802.1, AC015802.4, AC015813.4, AC015819.1, AC015849.2, AC015849.4, AC015853.1, AC015853.2, AC015871.4, AC015911.2, AC015911.9, AC015912.3, AC015917.2, AC015961.1, AC016027.1, AC016257.1, AC016405.1, AC016405.2, AC016556.1, AC016586.1, AC016700.3, AC016737.2,
AC016738.1, AC016773.1, AC016831.1, AC016876.3, AC016957.2, AC017053.1, AC017083.1, AC017100.1, AC017104.1, AC017116.1, AC018362.2, AC018450.1, AC018521.2, AC018521.6, AC018521.7, AC018529.1, AC018553.2, AC018635.2, AC018653.1, AC018653.3, AC018690.1, AC018730.1, AC018761.2, AC018761.3, AC018766.1,
AC018814.1, AC018926.2, AC019131.1, AC019209.1, AC019209.3, AC019211.1, AC019254.1, AC019257.2, AC019349.1, AC020558.1, AC020558.2, AC020656.2, AC020659.2, AC020765.2, AC020891.1, AC020891.2, AC020900.1, AC020910.5, AC020913.3, AC020917.2, AC020922.4, AC020978.4, AC021016.3, AC021087.4, AC021146.12,
AC021188.1, AC021422.1, AC021483.1, AC021491.1, AC021549.1, AC021713.1, AC022007.1, AC022034.3, AC022034.4, AC022098.2, AC022098.4, AC022113.1, AC022144.1, AC022146.2, AC022150.1, AC022154.1, AC022182.1, AC022182.2, AC022188.1, AC022201.2, AC022364.1, AC022400.4, AC022509.3, AC022509.4, AC022558.2,
AC022613.2, AC022706.1, AC022726.2, AC022784.3, AC022893.1, AC022915.3, AC022916.1, AC022973.4, AC023137.1, AC023194.3, AC023300.1, AC023310.4, AC023347.1, AC023389.1, AC023403.1, AC023509.3, AC023632.6, AC023669.1, AC023790.2, AC023906.2, AC024075.1, AC024267.6, AC024270.3, AC024575.1, AC024610.2,
AC024614.4, AC024619.1, AC024651.2, AC024884.2, AC024909.1, AC025165.5, AC025171.5, AC025257.1, AC025259.1, AC025262.1, AC025271.4, AC025287.2, AC025437.5, AC025442.1, AC025521.1, AC025580.3, AC025766.1, AC025773.1, AC026124.2, AC026191.1, AC026202.2, AC026202.3, AC026336.3, AC026367.2, AC026368.1,
AC026369.2, AC026391.1, AC026458.2, AC026470.2, AC026471.1, AC026471.3, AC026471.4, AC026620.1, AC026691.1, AC026740.1, AC026770.1, AC026803.2, AC026954.3, AC027031.2, AC027088.1, AC027088.2, AC027097.2, AC027243.1, AC027243.2, AC027277.2, AC027279.2, AC027287.2, AC027290.1, AC027307.1, AC027307.3,
AC027373.1, AC027449.1, AC027601.3, AC027644.3, AC027682.3, AC027682.6, AC027801.1, AC034102.3, AC034102.6, AC034114.2, AC034206.1, AC034229.2, AC034229.3, AC040904.1, AC040914.1, AC040934.1, AC040963.1, AC044849.1, AC046195.2, AC048341.2, AC051619.4, AC051619.6, AC051619.8, AC051649.1, AC053503.5,
AC055716.3, AC055717.2, AC055811.3, AC058791.1, AC060234.3, AC060765.1, AC061961.1, AC063976.1, AC063977.6, AC064801.1, AC064805.1, AC064807.2, AC064807.3, AC064836.2, AC064836.3, AC064853.1, AC067750.1, AC067751.1, AC067817.1, AC067852.3, AC067930.1, AC067930.3, AC068014.1, AC068025.1, AC068025.2,
AC068189.1, AC068205.1, AC068205.2, AC068234.3, AC068254.1, AC068389.1, AC068389.2, AC068397.1, AC068418.1, AC068473.5, AC068580.1, AC068594.1, AC068675.1, AC068724.1, AC068790.4, AC068790.6, AC068831.6, AC068987.2, AC069120.1, AC069148.1, AC069185.1, AC069213.1, AC069234.4, AC069287.3, AC069366.2,
AC072062.1, AC073046.1, AC073050.1, AC073133.1, AC073133.2, AC073263.1, AC073263.2, AC073283.1, AC073314.1, AC073342.2, AC073343.2, AC073389.1, AC073429.2, AC073508.3, AC073842.2, AC073864.1, AC073896.4, AC073957.1, AC073957.2, AC074011.1, AC074032.1, AC074044.1, AC074050.2, AC074099.1, AC074138.1,
AC074194.1, AC074212.1, AC074286.1, AC078778.1, AC078802.1, AC078846.1, AC078850.2, AC078852.1, AC078852.2, AC078883.2, AC078909.1, AC078929.1, AC078962.3, AC078980.1, AC079070.1, AC079075.1, AC079174.1, AC079193.2, AC079209.2, AC079305.1, AC079305.3, AC079313.2, AC079336.1, AC079336.4, AC079447.1,
AC079610.1, AC079760.1, AC079766.1, AC079834.2, AC079907.1, AC079915.1, AC079949.1, AC079949.2, AC080013.5, AC080075.1, AC080162.1, AC080188.1, AC082651.4, AC083801.2, AC083843.2, AC083880.1, AC084018.1, AC084018.2, AC084082.1, AC084125.1, AC084125.4, AC084211.1, AC084809.1, AC084819.1, AC084824.3,
AC084824.5, AC084864.1, AC084871.1, AC084879.2, AC087164.1, AC087190.2, AC087239.1, AC087276.2, AC087280.2, AC087289.2, AC087289.5, AC087362.1, AC087379.2, AC087388.1, AC087477.5, AC087501.4, AC087521.1, AC087623.2, AC087623.3, AC087664.1, AC087721.1, AC087742.1, AC087752.3, AC087897.2, AC090115.1,
AC090164.2, AC090229.1, AC090286.1, AC090360.1, AC090398.1, AC090457.1, AC090510.2, AC090517.2, AC090527.3, AC090559.2, AC090587.2, AC090589.2, AC090607.5, AC090617.2, AC090630.1, AC090826.2, AC090844.2, AC090912.1, AC090952.2, AC090970.2, AC090983.1, AC091045.1, AC091133.3, AC091153.4, AC091212.1,
AC091271.1, AC091544.2, AC091544.4, AC091544.5, AC091564.2, AC091564.5, AC091564.6, AC091588.1, AC091736.1, AC091965.1, AC091979.2, AC092067.1, AC092068.1, AC092068.2, AC092117.1, AC092119.2, AC092119.3, AC092120.1, AC092143.2, AC092171.4, AC092295.1, AC092316.1, AC092422.1, AC092431.1, AC092468.1,
AC092667.1, AC092674.1, AC092675.2, AC092720.1, AC092745.1, AC092807.3, AC092916.1, AC092924.1, AC092944.1, AC092953.2, AC093152.1, AC093248.1, AC093249.2, AC093458.1, AC093484.4, AC093503.1, AC093512.1, AC093523.1, AC093591.2, AC093620.1, AC093627.3, AC093677.2, AC093702.1, AC093904.1, AC093916.1,
AC095057.2, AC096536.2, AC096559.1, AC096586.2, AC096649.1, AC096711.2, AC096734.1, AC096920.1, AC097358.2, AC097359.3, AC097372.1, AC097381.3, AC097532.2, AC097639.1, AC097641.2, AC097724.1, AC098587.1, AC098614.1, AC098828.2, AC098850.2, AC098934.4, AC099066.1, AC099313.1, AC099329.1, AC099343.2,
AC099508.1, AC099524.1, AC099567.1, AC099676.1, AC099684.3, AC099811.5, AC100775.1, AC100778.1, AC100778.2, AC100778.3, AC100788.1, AC100791.2, AC100793.2, AC100803.3, AC100830.2, AC100830.3, AC100835.1, AC100847.1, AC100871.2, AC103564.1, AC103591.3, AC103691.2, AC103702.1, AC103724.3, AC103739.1,
AC103843.1, AC103858.2, AC103876.1, AC103952.1, AC104002.3, AC104036.1, AC104071.1, AC104113.1, AC104123.1, AC104129.1, AC104187.1, AC104411.1, AC104472.1, AC104506.1, AC104521.1, AC104532.2, AC104534.1, AC104564.2, AC104564.3, AC104564.4, AC104564.5, AC104640.1, AC104662.2, AC104758.2, AC104777.1,
AC104794.4, AC104984.1, AC104984.3, AC104985.1, AC104985.2, AC105020.6, AC105105.4, AC105137.2, AC105206.1, AC105275.2, AC105345.1, AC105935.1, AC106028.2, AC106739.1, AC106782.5, AC106789.1, AC106791.2, AC106795.3, AC106799.1, AC106820.3, AC106820.4, AC106874.1, AC106886.3, AC107072.1, AC107294.1,
AC107373.2, AC107375.1, AC108002.1, AC108102.1, AC108134.2, AC108134.3, AC108136.1, AC108142.1, AC108462.1, AC108472.1, AC108488.1, AC108673.2, AC108673.3, AC108693.2, AC108868.2, AC109322.1, AC109349.1, AC109597.2, AC109809.1, AC110285.2, AC110285.5, AC110285.6, AC110760.1, AC110769.1, AC110769.2,
AC111170.1, AC112176.1, AC112219.2, AC112220.2, AC112236.2, AC112484.1, AC112512.1, AC112693.3, AC112907.1, AC112907.3, AC113133.1, AC113189.1, AC113192.1, AC113194.1, AC113361.1, AC113398.2, AC113608.2, AC114271.1, AC114341.1, AC114401.1, AC114488.3, AC114489.1, AC114730.1, AC114737.3, AC114760.2,
AC114803.1, AC114956.1, AC114956.3, AC115102.1, AC116021.1, AC116025.2, AC116036.2, AC116351.2, AC116366.1, AC116456.1, AC117383.1, AC117394.2, AC117500.3, AC118344.1, AC118553.1, AC118754.2, AC118755.2, AC119396.1, AC119424.1, AC119427.1, AC119677.1, AC120024.1, AC120042.1, AC120114.2, AC120498.10,
AC120498.9, AC121247.1, AC121338.2, AC121757.1, AC123595.2, AC123912.1, AC123912.2, AC123912.4, AC124067.1, AC124067.4, AC124784.1, AC125494.1, AC125603.1, AC125603.3, AC125611.3, AC125613.1, AC126175.2, AC126177.3, AC126323.6, AC126365.1, AC126696.1, AC126755.3, AC126763.1, AC126773.6, AC127002.2,
AC127024.2, AC127496.5, AC127521.1, AC127522.1, AC127537.1, AC128687.2, AC128709.1, AC129510.1, AC130343.2, AC130371.1, AC130895.1, AC131210.1, AC131212.1, AC131235.3, AC132217.1, AC132872.1, AC132872.2, AC133550.3, AC133552.5, AC133919.1, AC133919.2, AC134043.2, AC134349.1, AC134682.1, AC134772.1,
AC135048.2, AC135048.3, AC135050.5, AC135178.4, AC135388.1, AC136475.2, AC136475.3, AC136475.4, AC136475.5, AC136475.7, AC136628.1, AC137590.2, AC137630.2, AC137630.3, AC137834.2, AC138207.4, AC138393.3, AC138466.1, AC138811.1, AC139149.1, AC139493.2, AC139530.1, AC139768.1, AC139887.1, AC139887.4,
AC140118.1, AC140725.1, AC142472.1, AC144450.1, AC144831.1, AC144836.1, AC145124.1, AC145207.1, AC145207.2, AC145207.7, AC145285.2, AC145285.3, AC145285.6, AC145625.1, AC147067.1, AC147067.2, AC147651.3, AC211433.2, AC211476.2, AC231533.1, AC233280.1, AC233702.9, AC233992.1, AC233992.3, AC242426.2,
AC242426.3, AC243547.2, AC243571.2, AC243585.2, AC243773.1, AC243829.1, AC243960.1, AC244035.2, AC244100.2, AC244453.1, AC244453.2, AC245014.1, AC245014.3, AC245036.5, AC245052.1, AC245128.3, AC245884.8, AC246785.3, AC246787.2, AC254629.1, AC254633.1, ACAA1, ACAA2, ACACA, ACACB,
ACAD10, ACAD11, ACAD8, ACAD9, ACADL, ACADM, ACADS, ACADSB, ACADVL, ACAN, ACAP1, ACAP2, ACAP3, ACAT1, ACAT2, ACBD3, ACBD4, ACBD5, ACBD7, ACCS, ACD, ACE, ACER2, ACER3, ACHE,
ACIN1, ACKR1, ACKR2, ACKR3, ACKR5, ACLY, ACMSD, ACO1, ACO2, ACOT1, ACOT11, ACOT13, ACOT4, ACOT7, ACOT8, ACOT9, ACOX1, ACOX2, ACOX3, ACOXL, ACP1, ACP2, ACP3, ACP5, ACP6,
ACP7, ACRBP, ACSBG1, ACSBG2, ACSF2, ACSF3, ACSL1, ACSL3, ACSL4, ACSL6, ACSM1, ACSM3, ACSM5, ACSS1, ACSS2, ACSS3, ACTA1, ACTA2, ACTB, ACTG1, ACTG1P15, ACTG1P23, ACTG1P25, ACTL6A, ACTL6B,
ACTL8, ACTMAP, ACTN1, ACTN1-DT, ACTN2, ACTN3, ACTN4, ACTR10, ACTR1B, ACTR2, ACTR3, ACTR3B, ACTR3C, ACTR5, ACTR6, ACTR8, ACVR1, ACVR1B, ACVR1C, ACVR2A, ACVR2B, ACVR2B-AS1, ACVRL1, ACY1, ACY3,
ACYP1, ACYP2, AD000671.3, ADA, ADA2, ADAM10, ADAM11, ADAM15, ADAM17, ADAM18, ADAM19, ADAM22, ADAM23, ADAM29, ADAM32, ADAM33, ADAM3A, ADAM7-AS2, ADAM8, ADAM9, ADAMTS1, ADAMTS10, ADAMTS13, ADAMTS14, ADAMTS15,
ADAMTS16, ADAMTS16-DT, ADAMTS17, ADAMTS18, ADAMTS19, ADAMTS2, ADAMTS3, ADAMTS5, ADAMTS6, ADAMTS7, ADAMTS7P3, ADAMTS7P4, ADAMTS9, ADAMTS9-AS1, ADAMTSL1, ADAMTSL2, ADAMTSL3, ADAMTSL4, ADAMTSL5, ADAP1, ADAP2, ADAR, ADARB1, ADARB2, ADARB2-AS1,
ADAT1, ADAT2, ADAT3, ADCK1, ADCK2, ADCK5, ADCY1, ADCY10, ADCY10P1, ADCY2, ADCY3, ADCY4, ADCY5, ADCY6, ADCY6-DT, ADCY7, ADCY9, ADCYAP1, ADCYAP1R1, ADD1, ADD2, ADD3, ADD3-AS1, ADGB, ADGB-DT,
ADGRA1, ADGRA2, ADGRA3, ADGRA3P1, ADGRB1, ADGRB2, ADGRB3, ADGRD2, ADGRE2, ADGRE3, ADGRE5, ADGRF1, ADGRF3, ADGRF5, ADGRF5P1, ADGRG1, ADGRG2, ADGRG3, ADGRG4, ADGRG6, ADGRL1, ADGRL1-AS1, ADGRL3, ADGRL4, ADGRV1,
ADH5, ADH5P3, ADHFE1, ADI1, ADIPOQ, ADIPOR1, ADIPOR2, ADIRF, ADISSP, ADK, ADM, ADM2, ADNP, ADNP-AS1, ADNP2, ADO, ADORA1, ADORA2A, ADORA2A-AS1, ADORA2B, ADORA3, ADPGK, ADPGK-AS1, ADPRH, ADPRHL1,
ADPRM, ADPRS, ADRA1A, ADRA1B, ADRA1D, ADRA2A, ADRA2B, ADRA2C, ADRB1, ADRM1, ADSL, ADSS1, ADSS2, ADTRP, AEBP1, AEBP2, AEN, AF015720.1, AF038458.2, AF067845.5, AF106564.1, AF111167.1, AF111169.2, AF127936.1, AF129075.2,
AF129408.1, AF131215.4, AF131216.4, AF213884.3, AF240627.1, AFAP1, AFAP1L1, AFAP1L2, AFDN, AFF1, AFF2, AFF3, AFF4, AFF4-DT, AFG1L, AFG2A, AFG2B, AFG3L1P, AFG3L2, AFM, AFMID, AFP, AFTPH, AGA, AGAP1,
AGAP1-IT1, AGAP2, AGAP2-AS1, AGAP3, AGAP5, AGBL2, AGBL3, AGBL4, AGBL5, AGBL5-AS1, AGER, AGFG1, AGFG2, AGGF1, AGK, AGK-DT, AGL, AGMAT, AGO1, AGO2, AGO3, AGO4, AGPAT1, AGPAT2, AGPAT3,
AGPAT4, AGPAT5, AGPS, AGPS-DT, AGRN, AGT, AGTPBP1, AGTR1, AGTRAP, AGXT, AGXT2, AHCTF1, AHCY, AHCYL1, AHCYL2, AHDC1, AHI1, AHI1-DT, AHNAK, AHNAK2, AHR, AHRR, AHSA1, AHSA2P, AHSG,
AHSP, AIDA, AIF1, AIF1L, AIFM1, AIFM3, AIG1, AIM2, AIMP1, AIMP2, AIP, AIPL1, AIRE, AIRIM, AJ003147.1, AJ009632.2, AJAP1, AJM1, AJUBA, AK1, AK2, AK3, AK4, AK5, AK6,
AK7, AK8, AK9, AKAIN1, AKAP1, AKAP1-DT, AKAP10, AKAP11, AKAP12, AKAP13, AKAP17A, AKAP19, AKAP2, AKAP3, AKAP5, AKAP7, AKAP8, AKAP8L, AKAP9, AKIP1, AKIRIN1, AKIRIN2, AKNA, AKR1A1, AKR1B1,
AKR1C2, AKR1D1, AKR1E2, AKR7A2, AKT1, AKT1S1, AKT2, AKT3, AKTIP, AL008635.1, AL008636.1, AL008718.2, AL008721.2, AL008733.1, AL020996.1, AL020997.2, AL021878.2, AL021920.1, AL022157.1, AL022311.1, AL022313.2, AL022313.4, AL022322.1, AL022328.1, AL023803.3,
AL023806.1, AL023881.1, AL031118.1, AL031123.2, AL031186.1, AL031432.3, AL031587.2, AL031587.4, AL031600.2, AL031665.2, AL031674.1, AL031709.1, AL031710.2, AL031717.1, AL031775.2, AL031848.1, AL031848.2, AL033504.1, AL033528.2, AL034374.1, AL034397.2, AL034428.1, AL034548.1, AL035415.1, AL035420.3,
AL035701.1, AL049541.2, AL049597.2, AL049648.1, AL049651.2, AL049780.2, AL049796.1, AL049840.4, AL049840.6, AL049870.3, AL049874.3, AL050320.1, AL050338.1, AL050403.2, AL050404.1, AL078587.1, AL080276.2, AL080317.1, AL096701.3, AL096828.1, AL109614.1, AL109811.4, AL109837.2, AL109945.1, AL109976.1,
AL110115.1, AL117328.2, AL117332.1, AL117335.1, AL117379.1, AL118522.1, AL118558.3, AL121578.3, AL121672.1, AL121672.3, AL121760.1, AL121761.1, AL121772.2, AL121772.3, AL121820.2, AL121829.2, AL121845.4, AL121852.1, AL121901.1, AL121906.1, AL121929.2, AL121944.1, AL121987.1, AL121989.1, AL121992.2,
AL122035.2, AL132655.2, AL132711.1, AL132712.1, AL132857.1, AL133260.2, AL133268.3, AL133343.1, AL133346.1, AL133372.2, AL133387.1, AL133387.2, AL133396.2, AL133419.1, AL133481.3, AL133492.1, AL133499.1, AL133551.1, AL135818.2, AL135878.1, AL135902.2, AL135905.1, AL135910.1, AL135924.2, AL135960.1,
AL136115.2, AL136131.3, AL136172.1, AL136181.1, AL136301.1, AL136309.4, AL136361.1, AL136982.3, AL136982.7, AL137009.1, AL137024.1, AL137027.1, AL137060.3, AL137127.1, AL137244.1, AL137779.1, AL137798.1, AL137802.1, AL137802.2, AL137856.1, AL138760.1, AL138762.1, AL138767.1, AL138831.1, AL138831.2,
AL138895.1, AL138899.1, AL138916.2, AL138966.2, AL138995.1, AL139035.1, AL139099.1, AL139099.4, AL139120.1, AL139123.1, AL139193.1, AL139246.4, AL139246.5, AL139254.1, AL139286.2, AL139287.1, AL139288.1, AL139317.3, AL139384.2, AL139412.1, AL139424.1, AL139807.1, AL157392.3, AL157392.5, AL157400.3,
AL157400.5, AL157762.1, AL157813.1, AL157832.1, AL157871.5, AL157888.1, AL157904.1, AL157938.2, AL158055.1, AL158151.3, AL158152.2, AL158211.3, AL158835.2, AL158847.1, AL159153.1, AL160006.1, AL160035.1, AL160291.1, AL160313.1, AL160408.4, AL160411.1, AL161421.1, AL161431.1, AL161638.2, AL161645.1,
AL161668.1, AL161668.4, AL161669.1, AL161729.1, AL161729.2, AL161756.1, AL161772.1, AL161782.1, AL161785.2, AL161785.3, AL161937.1, AL161938.1, AL162171.1, AL162231.2, AL162258.2, AL162274.1, AL162311.3, AL162386.2, AL162412.1, AL162497.1, AL162591.2, AL162595.2, AL162713.1, AL162724.1, AL163953.1,
AL352984.1, AL353052.2, AL353708.1, AL353708.3, AL353732.1, AL353771.1, AL353801.3, AL353803.4, AL354707.1, AL354811.1, AL354824.1, AL354861.3, AL354892.1, AL354893.2, AL354919.2, AL355001.2, AL355075.2, AL355075.3, AL355075.4, AL355297.3, AL355306.2, AL355310.3, AL355472.2, AL355490.2, AL355803.1,
AL355810.1, AL355870.1, AL355974.1, AL355974.2, AL356017.1, AL356019.1, AL356055.1, AL356130.2, AL356218.1, AL356299.2, AL356309.1, AL356311.1, AL356414.1, AL356441.1, AL356488.2, AL356489.1, AL356652.1, AL356859.1, AL356961.1, AL357033.3, AL357078.1, AL357140.2, AL357314.1, AL357673.2, AL358215.1,
AL358472.3, AL358472.4, AL358473.1, AL358613.2, AL358790.1, AL358933.1, AL359094.2, AL359182.1, AL359258.2, AL359317.1, AL359397.1, AL359555.1, AL359636.1, AL359649.1, AL359710.1, AL359711.2, AL359764.1, AL359878.1, AL359881.3, AL359915.1, AL359921.1, AL360012.1, AL360157.1, AL360181.1, AL360182.2,
AL360268.1, AL360268.2, AL365255.1, AL365258.1, AL365295.1, AL365330.1, AL365356.1, AL365356.3, AL365356.4, AL365436.2, AL389889.1, AL390037.1, AL390066.1, AL390195.1, AL390294.1, AL390719.2, AL390778.2, AL390816.1, AL390816.2, AL390860.1, AL390866.1, AL391069.3, AL391262.1, AL391834.2, AL392046.1,
AL392086.1, AL392172.1, AL441943.1, AL442067.1, AL442128.2, AL445222.1, AL445237.1, AL445248.1, AL445288.1, AL445490.1, AL445645.1, AL445685.1, AL449423.1, AL450344.3, AL450426.1, AL450468.2, AL450992.1, AL451007.2, AL451069.2, AL451070.1, AL451085.1, AL499627.1, AL499627.2, AL512274.1, AL512288.1,
AL512357.1, AL512380.1, AL512380.2, AL512506.1, AL512598.1, AL512604.3, AL512625.2, AL512770.1, AL513211.1, AL513314.1, AL513320.1, AL513327.1, AL513523.4, AL513542.1, AL583722.1, AL583722.2, AL589765.4, AL589843.1, AL589990.1, AL590133.1, AL590385.1, AL590666.1, AL590666.3, AL590714.1, AL590787.1,
AL590822.1, AL590822.2, AL591167.1, AL591845.1, AL591848.3, AL591895.1, AL592071.1, AL592146.1, AL592166.1, AL592301.1, AL592402.1, AL592424.1, AL592431.1, AL592494.2, AL596087.3, AL596094.1, AL596244.1, AL596442.2, AL603832.1, AL606468.1, AL606970.2, AL611929.1, AL627171.1, AL645608.1, AL645608.7,
AL645608.8, AL645924.1, AL645939.4, AL645941.1, AL645941.3, AL662791.1, AL662844.4, AL662884.1, AL663074.1, AL683807.2, AL683813.1, AL691403.2, AL691420.1, AL691432.2, AL713866.1, AL731563.2, AL731577.2, AL732292.2, AL732314.6, AL807757.2, AL807761.3, AL928654.2, ALAD, ALAS1, ALAS2,
ALB, ALCAM, ALDH16A1, ALDH18A1, ALDH1A1, ALDH1A2, ALDH1A3, ALDH1A3-AS1, ALDH1B1, ALDH1L1, ALDH1L1-AS2, ALDH1L2, ALDH2, ALDH3A1, ALDH3A2, ALDH3B1, ALDH3B2, ALDH4A1, ALDH5A1, ALDH6A1, ALDH7A1, ALDH9A1, ALDOA, ALDOC, ALG1,
ALG10, ALG10B, ALG11, ALG12, ALG13, ALG14, ALG1L10P, ALG1L2, ALG1L5P, ALG1L9P, ALG2, ALG3, ALG5, ALG6, ALG8, ALG9, ALK, ALKAL1, ALKAL2, ALKBH1, ALKBH2, ALKBH3, ALKBH4, ALKBH5, ALKBH6,
ALKBH7, ALKBH8, ALMS1, ALOX12B, ALOX12P2, ALOX15, ALOX5, ALOX5AP, ALOXE3, ALPK1, ALPK2, ALPL, ALS2, ALS2CL, ALYREF, AMACR, AMBP, AMD1, AMDHD1, AMDHD2, AMER1, AMER3, AMFR, AMH, AMHR2,
AMIGO1, AMIGO2, AMMECR1, AMMECR1L, AMN, AMN1, AMN1-AS1, AMOT, AMOTL1, AMOTL2, AMPD2, AMPD3, AMPH, AMT, AMZ1, AMZ2, AMZ2P1, ANAPC1, ANAPC10, ANAPC11, ANAPC13, ANAPC15, ANAPC16, ANAPC2, ANAPC4,
ANAPC5, ANAPC7, ANG, ANGEL1, ANGEL2, ANGPT2, ANGPTL1, ANGPTL2, ANGPTL4, ANGPTL6, ANGPTL8, ANHX, ANK1, ANK2, ANK3, ANKAR, ANKDD1A, ANKEF1, ANKFN1, ANKFY1, ANKH, ANKHD1, ANKHD1-DT, ANKHD1-EIF4EBP3, ANKIB1,
ANKK1, ANKLE1, ANKLE2, ANKMY1, ANKMY2, ANKRA2, ANKRD10, ANKRD11, ANKRD11-AS2, ANKRD12, ANKRD13A, ANKRD13B, ANKRD13C, ANKRD13C-DT, ANKRD13D, ANKRD16, ANKRD17, ANKRD17-DT, ANKRD18B, ANKRD19P, ANKRD2, ANKRD20A11P, ANKRD20A18P, ANKRD20A3P, ANKRD20A5P,
ANKRD20A8P, ANKRD23, ANKRD24, ANKRD26, ANKRD26P3, ANKRD27, ANKRD28, ANKRD29, ANKRD30A, ANKRD30B, ANKRD31, ANKRD33, ANKRD33B, ANKRD33BP1, ANKRD34A, ANKRD34B, ANKRD34C-AS1, ANKRD35, ANKRD36, ANKRD36B, ANKRD36BP2, ANKRD36C, ANKRD37, ANKRD39, ANKRD40,
ANKRD40CL, ANKRD42, ANKRD42-DT, ANKRD44, ANKRD45, ANKRD46, ANKRD49, ANKRD50, ANKRD52, ANKRD53, ANKRD54, ANKRD6, ANKRD60, ANKRD62, ANKRD63, ANKRD65, ANKRD7, ANKRD9, ANKS1A, ANKS1B, ANKS3, ANKS6, ANKZF1, ANLN, ANO1,
ANO10, ANO2, ANO3, ANO4, ANO6, ANO7, ANO8, ANO9, ANOS1, ANP32A, ANP32B, ANP32BP1, ANP32E, ANPEP, ANTKMT, ANTXR1, ANTXR2, ANTXRL, ANXA11, ANXA2, ANXA2R, ANXA2R-AS1, ANXA3, ANXA4, ANXA5,
ANXA6, ANXA7, ANXA8L1, ANXA9, AOC1, AOC4P, AOPEP, AOX2P, AP000146.1, AP000282.1, AP000347.2, AP000350.5, AP000432.1, AP000474.1, AP000477.2, AP000547.3, AP000640.1, AP000692.2, AP000697.1, AP000721.2, AP000753.1, AP000757.2, AP000769.2, AP000777.1, AP000781.1,
AP000808.1, AP000821.1, AP000842.1, AP000879.1, AP000892.1, AP000894.3, AP000894.4, AP000911.1, AP000919.4, AP000936.1, AP000944.1, AP001005.3, AP001007.2, AP001020.1, AP001020.3, AP001025.1, AP001062.1, AP001062.2, AP001062.3, AP001063.1, AP001065.2, AP001107.2, AP001107.3, AP001107.4, AP001107.5,
AP001116.1, AP001157.1, AP001160.2, AP001160.3, AP001172.2, AP001178.1, AP001266.1, AP001266.2, AP001267.1, AP001267.2, AP001267.4, AP001269.4, AP001363.2, AP001372.3, AP001412.1, AP001429.1, AP001432.1, AP001437.1, AP001439.1, AP001442.1, AP001453.1, AP001453.2, AP001469.2, AP001469.3, AP001486.2,
AP001496.2, AP001505.1, AP001615.1, AP001619.1, AP001893.3, AP001922.6, AP001970.1, AP001972.4, AP002433.1, AP002478.2, AP002761.4, AP002770.1, AP002807.1, AP002812.2, AP002815.1, AP002893.1, AP003059.1, AP003064.1, AP003068.1, AP003068.3, AP003071.1, AP003071.4, AP003096.1, AP003100.1, AP003117.1,
AP003119.3, AP003128.1, AP003306.2, AP003392.4, AP003419.2, AP003419.3, AP003472.2, AP003498.1, AP003555.2, AP003680.1, AP003717.1, AP003718.1, AP003774.1, AP003900.1, AP004609.1, AP004609.3, AP005131.2, AP005131.3, AP005137.2, AP005202.2, AP005264.1, AP005329.3, AP005432.2, AP005482.3, AP006287.2,
AP006333.2, AP006545.1, AP006621.1, AP006621.4, AP006623.1, AP006748.1, AP007216.1, AP1AR, AP1B1, AP1B1P1, AP1G1, AP1G2, AP1M1, AP1M2, AP1S1, AP1S2, AP1S3, AP2A1, AP2A2, AP2B1, AP2M1, AP2S1, AP3B1, AP3B2, AP3D1,
AP3M1, AP3M2, AP3S1, AP3S1P1, AP3S2, AP4B1, AP4E1, AP4M1, AP4S1, AP5B1, AP5M1, AP5S1, AP5Z1, APAF1, APBA1, APBA2, APBA3, APBB1, APBB2, APBB3, APC, APC2, APCDD1, APCDD1L, APCDD1L-DT

Factor: ZBTB7A (zinc finger and BTB domain containing 7A)
